Organism: Caenorhabditis elegans
Source: WormEnrichr library GO Biological Process AutoRIF
Set type: genes linked to the term through PubMed papers that mention both

Genes (11):
ccep-290, par-3, pph-4.1, pph-4.2, mlc-4, ooc-3, T16G12.1, pkc-3, par-6, nmy-2, dyn-1

Gene set: establishment of mitotic spindle localization (GO:0040001)
